Disease: severe acute respiratory syndrome
Species: Mus musculus
Database: Rat Genome Database disease ontology annotations
Description: A Coronavirus infectious disease that results in infection located in respiratory tract, has material basis in Severe acute respiratory syndrome coronavirus (SARS-CoV or SARS-CoV-1), a subtype of Betacoronavirus pandemicum, which is transmitted by droplet spread of respiratory secretions, transmitted by ingestion of contaminated food, or transmitted by fomites. The infection has symptom fever, has symptom headache, has symptom body aches, has symptom dry cough, and has symptom hypoxia.
Identifier: DOID:2945
Synonyms: SARS; SARS (Severe Acute Respiratory Syndrome); SARS-CoV infection
Parent terms: is a Coronavirus infectious disease; is a syndrome; is a Respiratory Tract Infections
Evidence codes: HEP high-throughput expression pattern; IAGP association of genotype and phenotype; IEP expression pattern; IMP mutant phenotype; ISO sequence orthology

Genes annotated directly (91):
- Anpep (alanyl aminopeptidase, membrane): disease progression, ISO PMID:19635508
- Rela (Rela proto-oncogene, NFKB subunit): ISO from CTD PMID:26861016
- Cd9 (CD9 antigen): disease progression, ISO PMID:19635508
- Casp9 (caspase 9): disease progression, ISO PMID:19635508
- Xcl1 (chemokine (C motif) ligand 1): IEP PMID:15356152
- Cd68 (CD68 antigen): ISO PMID:16237152 | disease progression, ISO PMID:19635508
- Il10 (interleukin 10): HEP PMID:32364527; ISO PMID:16409721 | treatment, ISO PMID:15865221
- Igf1 (insulin-like growth factor 1): disease progression, ISO PMID:19635508
- Plat (plasminogen activator, tissue): ISO PMID:16274108
- Cxcl10 (C-X-C motif chemokine ligand 10): HEP PMID:32364527; IEP PMID:15356152; IEP PMID:20231782; 2 more | disease progression, ISO PMID:19635508 | severity, IEP PMID:32365944; ISO PMID:15657466; ISO PMID:16195357; 1 more | treatment, IEP PMID:32553273; ISO PMID:15781938; ISO PMID:15865221
- Mapk1 (mitogen-activated protein kinase 1): ISO from CTD PMID:20484496
- Fgg (fibrinogen gamma chain): IEP PMID:23919993
- Ifna2 (interferon alpha 2): HEP PMID:32364527
- Ifnb1 (interferon beta 1, fibroblast): HEP PMID:32364527; ISO from CTD PMID:15200845 | treatment, IEP PMID:32553273
- Tbk1 (TANK-binding kinase 1): ISO from CTD PMID:26861016
- Mapk3 (mitogen-activated protein kinase 3): ISO from CTD PMID:20484496
- Il18 (interleukin 18): ISO PMID:15602737
- Cxcl15 (C-X-C motif chemokine ligand 15): ISO PMID:14514395; ISO PMID:15271897; ISO PMID:15888207 | disease progression, ISO PMID:15472864; ISO PMID:19635508 | severity, ISO PMID:15657466; ISO PMID:16195357 | treatment, ISO PMID:15865221
- Cd3e (CD3 antigen, epsilon polypeptide): ISO PMID:16237152
- Ccr3 (C-C motif chemokine receptor 3): IEP PMID:15356152
- Fshb (follicle stimulating hormone beta): ISO PMID:20651845
- Pomc (pro-opiomelanocortin-alpha): ISO PMID:20651845
- Fgb (fibrinogen beta chain): IEP PMID:23919993
- Vim (vimentin): ISO from CTD PMID:26801988
- Il12rb1 (interleukin 12 receptor, beta 1): ISO PMID:18478121
- Egfr (epidermal growth factor receptor): severity, IMP PMID:28404843
- Stat1 (signal transducer and activator of transcription 1): IAGP from MouseDO
- Fn1 (fibronectin 1): IEP PMID:23919993
- Nlrp3 (NLR family, pyrin domain containing 3): IMP PMID:32365944
- Il23a (interleukin 23, alpha subunit p19): HEP PMID:32364527
- Pecam1 (platelet/endothelial cell adhesion molecule 1): disease progression, ISO PMID:19635508
- Clcf1 (cardiotrophin-like cytokine factor 1): disease progression, ISO PMID:19635508
- Bpi (bactericidal permeablility increasing protein): disease progression, ISO PMID:19635508
- Irf3 (interferon regulatory factor 3): ISO from CTD PMID:26861016 | disease progression, ISO PMID:19635508
- Tlr2 (toll-like receptor 2): disease progression, ISO PMID:19635508
- H2-Eb1 (histocompatibility 2, class II antigen E beta): ISO PMID:15243926; ISO PMID:19445991
- Il1a (interleukin 1 alpha): HEP PMID:32364527
- Krt7 (keratin 7): IEP PMID:23919993
- Cd14 (CD14 antigen): disease progression, ISO PMID:19635508
- Ctsl (cathepsin L): ISO from CTD PMID:16081529
- Tirap (toll-interleukin 1 receptor (TIR) domain-containing adaptor protein): ISO from CTD PMID:26861016
- Il6 (interleukin 6): HEP PMID:32364527; ISO PMID:15271897; ISO PMID:15888207; 1 more | disease progression, ISO PMID:15472864 | severity, ISO PMID:15657466 | treatment, IEP PMID:32553273; ISO PMID:15865221
- Ccl2 (C-C motif chemokine ligand 2): HEP PMID:32364527; IEP PMID:15356152; ISO PMID:15602737; 2 more | severity, ISO PMID:15657466; ISO PMID:16195357 | treatment, IEP PMID:32553273; ISO PMID:15781938
- Nfil3 (nuclear factor, interleukin 3, regulated): disease progression, ISO PMID:19635508
- Prl (prolactin): ISO PMID:20651845
- Ifna1 (interferon alpha 1): ISO from CTD PMID:15200845
- Myd88 (myeloid differentiation primary response gene 88): ISO from CTD PMID:26861016
- Ccl1 (C-C motif chemokine ligand 1): IEP PMID:15356152
- S100a8 (S100 calcium binding protein A8 (calgranulin A)): disease progression, ISO PMID:19635508
- Pi4kb (phosphatidylinositol 4-kinase beta): ISO from CTD PMID:22253445
- Thbd (thrombomodulin): ISO PMID:16274108
- Tnf (tumor necrosis factor): ISO PMID:14514395; ISO PMID:15888207
- Abo (ABO, alpha 1-3-N-acetylgalactosaminyltransferase and alpha 1-3-galactosyltransferase): susceptibility, ISO PMID:15784866
- Tshb (thyroid stimulating hormone, beta subunit): ISO PMID:20651845
- Ace2 (angiotensin converting enzyme 2): HEP PMID:32339157; IEP PMID:19453650; ISO from CTD PMID:14647384 | severity, IMP PMID:16007097 | susceptibility, ISO PMID:17974127 | treatment, ISO PMID:32553273
- Cd4 (CD4 antigen): disease progression, ISO PMID:19635508
- H2-Ea (histocompatibility 2, class II antigen E alpha): disease progression, ISO PMID:19635508
- Cxcr3 (C-X-C motif chemokine receptor 3): IEP PMID:15356152
- Serpina3n (serine (or cysteine) peptidase inhibitor, clade A, member 3N): ISO PMID:16649161
- Fgf7 (fibroblast growth factor 7): disease progression, ISO PMID:19635508
- Vwf (Von Willebrand factor): IEP PMID:23919993
- Cxcl11 (chemokine (C-X-C motif) ligand 11): treatment, IEP PMID:32553273
- Gh (growth hormone): ISO PMID:20651845
- H2-M2 (histocompatibility 2, M region locus 2): ISO PMID:15243926 | severity, ISO PMID:12969506
- Msr1 (macrophage scavenger receptor 1): disease progression, ISO PMID:19635508
- Il1r1 (interleukin 1 receptor, type I): disease progression, ISO PMID:19635508
- Slpi (secretory leukocyte peptidase inhibitor): disease progression, ISO PMID:19635508
- Itga2b (integrin alpha 2b): disease progression, ISO PMID:19635508
- Ccl5 (C-C motif chemokine ligand 5): HEP PMID:32364527; IEP PMID:15356152; ISO PMID:15888207 | severity, IEP PMID:32365944; ISO PMID:16195357; ISO PMID:19258635 | treatment, IEP PMID:32553273; ISO PMID:15781938; ISO PMID:15865221
- Hp (haptoglobin): disease progression, ISO PMID:19635508
- Cxcl3 (C-X-C motif chemokine ligand 3): HEP PMID:32364527
- Plg (plasminogen): IEP PMID:23919993
- Cxcl9 (C-X-C motif chemokine ligand 9): IEP PMID:19906920; ISO PMID:15356152; ISO PMID:15602737; 1 more | severity, ISO PMID:16195357 | treatment, ISO PMID:15781938
- Cxcl5 (C-X-C motif chemokine ligand 5): HEP PMID:32364527; ISO PMID:19741068
- Ccl3 (C-C motif chemokine ligand 3): HEP PMID:32364527; IEP PMID:15356152
- Tmprss2 (transmembrane protease, serine 2): severity, IMP PMID:30626688
- Casp3 (caspase 3): disease progression, ISO PMID:19635508
- Cxcl1 (C-X-C motif chemokine ligand 1): ISO PMID:19741068
- C5ar1 (complement component 5a receptor 1): disease progression, ISO PMID:19635508
- Ifng (interferon gamma): ISO PMID:15602737; ISO PMID:16672072; ISO PMID:16781892; 2 more | susceptibility, ISO PMID:19258635 | treatment, ISO PMID:15865221
- C1qb (complement component 1, q subcomponent, beta polypeptide): disease progression, ISO PMID:19635508
- Ace (angiotensin I converting enzyme): ISO from CTD PMID:15381116
- Il7 (interleukin 7): HEP PMID:32364527
- Tgfb1 (transforming growth factor, beta 1): ISO PMID:15271897; ISO PMID:16409721
- Rab31 (RAB31, member RAS oncogene family): disease progression, ISO PMID:19635508
- Ccr1 (C-C motif chemokine receptor 1): IEP PMID:15356152
- Cd209b (CD209b antigen): susceptibility, ISO PMID:16369534; ISO PMID:18708672
- Lhb (luteinizing hormone beta): ISO PMID:20651845
- Ticam2 (TIR domain containing adaptor molecule 2): ISO from CTD PMID:26861016
- Il1b (interleukin 1 beta): HEP PMID:32364527 | severity, IEP PMID:32365944
- Tmprss11d (transmembrane protease, serine 11d): ISO from CTD PMID:24227843

Shown not to apply (1):
- Cd209b : no association, ISO PMID:17534354; ISO PMID:17534355
